Immune_Kong10_135genes_ImmPort_NaturalKillerCellCytotoxicity
Homo sapiens, GeneSigDB

ImmPort genelist of Natural Killer Cell Cytotoxicity 40504

Tissue: Immune
Study organism: Human
Platform: N/A
Source paper: PMID 20460173, ImmPortNaturalKillerCellCytotoxicity1

Genes (128):
AC012652.1, AC130454.2, ARAF, BID, BRAF, CASP3, CD244, CD247, CD48, CSF2, FAS, FASLG, FCER1G, FCGR3A, FCGR3B, FYN, GRB2, GZMB, HCST, HLA-A, HLA-B, HLA-C, HLA-E, HLA-G, HRAS,
ICAM1, ICAM2, IFNA1, IFNA10, IFNA13, IFNA14, IFNA16, IFNA17, IFNA2, IFNA21, IFNA4, IFNA5, IFNA6, IFNA7, IFNA8, IFNAR1, IFNAR2, IFNB1, IFNG, IFNGR1, IFNGR2, ITGAL, ITGB2, KIR2DL1, KIR2DL3,
KIR2DL4, KIR3DL1, KIR3DL2, KIR3DS1, KLRC1, KLRC2, KLRC3, KLRD1, KLRK1, KRAS, LAT, LCK, LCP2, MAP2K1, MAP2K2, MAPK1, MAPK3, MICB, NCR1, NCR2, NCR3, NFAT5, NFATC1, NFATC2, NFATC3,
NFATC4, NRAS, PAK1, PIK3CA, PIK3CB, PIK3CD, PIK3CG, PIK3R1, PIK3R2, PIK3R3, PIK3R5, PLCG1, PLCG2, PPP3CA, PPP3CB, PPP3CC, PPP3R1, PPP3R2, PRF1, PRKCA, PRKCB, PRKCG, PTK2B, PTPN11, PTPN6,
RAC1, RAC2, RAC3, RAF1, SH2D1A, SH2D1B, SH3BP2, SHC1, SHC2, SHC3, SHC4, SOS1, SOS2, SYK, TNF, TNFRSF10A, TNFRSF10B, TNFRSF10C, TNFRSF10D, TNFSF10, TYROBP, ULBP1, ULBP2, ULBP3, VAV1,
VAV2, VAV3, ZAP70
